# fatty acid elongation

Organism: Saccharomyces cerevisiae S288C
Source: Gene Ontology annotations
Aspect: biological process
Evidence codes: IBA biological aspect of ancestor; IEA electronic annotation; IMP mutant phenotype; RCA reviewed computational analysis

The elongation of a fatty acid chain by the sequential addition of two-carbon units.

Genes annotated directly (4):
- PHS1 (enoyl-CoA hydratase PHS1): involved in, IMP PMID:23416297; IBA
- IFA38 (ketoreductase): involved in, IMP PMID:12087109; IEA; IBA
- ELO2 (fatty acid elongase ELO2): involved in, IMP PMID:9211877
- ELO3 (fatty acid elongase ELO3): involved in, IMP PMID:9211877

Genes annotated directly: involved in, RCA (5):
CEM1 FAS1 FAS2 OAR1 TES1

Further genes annotated to more specific terms (4):
ACC1, ELO1, HFA1, MCT1

Identifier: GO:0030497
Parent terms: is a fatty acid biosynthetic process
Child terms with annotated genes: fatty acid elongation, saturated fatty acid (11); fatty acid elongation, unsaturated fatty acid (3)
